Organism: Homo sapiens
Source: Enrichr library HuBMAP ASCTplusB augmented 2022
Set type: marker genes of a cell type
Resource: https://hubmapconsortium.github.io/ccf-asct-reporter/

Genes (106):
ACAP1, ADA2, APOBEC3G, ARHGAP25, ARHGAP30, ARHGAP31, ARHGDIB, ARHGEF6, AUTS2, C11orf21, CARINH, CCDC71L, CCL5, CCR7, CD247, CD27, CD28, CD48, CD5, CD6, CD93, CD96, CIITA, CST7, CTSW,
CXCR3, CXCR6, CYRIA, CYTH4, DOCK10, EVI2A, FCRL3, FCRL6, FGD3, GAB3, GBP5, GNLY, GPR132, GPR68, GZMH, HLA-DOA, HLA-DPB1, IKZF3, IL12RB1, IL16, IL2RB, IL34, ITK, JAZF1, KLF2,
LAG3, LAX1, LCK, LILRB1, LILRB4, LRRK2, LSP1, LY9, LYSMD2, MAP4K1, MATK, MDFIC, MMRN2, MYCT1, MYO1F, MYO1G, NCF1, NLRC3, OSBPL1A, PARVG, PIK3R6, PLCB2, PRF1, PSTPIP1, PTPN7,
PTPRC, PYHIN1, RASAL3, RASGRP1, S1PR1, SAMD3, SELL, SEPTIN1, SH2D1A, SH3BP5, SLAMF1, SLAMF7, SNX19, SNX20, SP140, TAGAP, TBC1D10C, TBX21, THEMIS, TIGIT, TMC8, TRAC, TRAF3IP3, TRBC1, TSPAN32,
UBASH3A, WDFY4, XCR1, ZAP70, ZBP1, ZNF831

Gene set: CD8-positive, Alpha-Beta Memory T Cell, CD45RO-positive - Liver
